Organism: Homo sapiens
Source: ChEA3 tissue library, breast
Content: genes co-expressed with the factor in samples of this tissue

Co-expressed genes (300):
MTCO1P55, CFAP276, RP11-751K21.1, RP5-1065J22.4, GPR151, ITGB1BP2, RP11-480G7.2, RP11-434D2.9, RP1-313L4.4, DRC9, RP11-777B9.1, FAM217A, C6orf52, EIF5P2, RNF32, RPL15P4, OR4A14P, RP11-203L2.3, CCDC17, CICP16, LNP1, SLC10A5, RP5-1099C19.2, MPI, CTB-180A7.8,
PHKA1P1, NDUFS7, RP11-1079K10.1, KRABD2, WDR38, POLG2, TMOD4, NDUFB9P1, LEAP2, ZIC5, KRT8P29, MSH4, LENEP, BRAT1, MTATP6P15, CIBAR1P1, AC006014.8, SNX32, SLFNL1, TAS2R3, KLB, SAXO1, AL365181.1, PFN1P8, BTBD18,
CCDC138, ZNF594, SFXN2, ZCCHC18, TLE4, OGFOD1P1, MAP3K12, METTL21C, KDELR3, RP11-345F18.1, IL40, ACP4, DIPK1A, PAPOLB, EN2, HNRNPH1P1, CFAP141, HOXD11, ZC3H10, MTND4P15, DYNLT2, XX-FW81066F1.2, IL5, METTL23, TRIM41,
GGCX, RPEP3, CPSF4L, TRNAU1AP, ABCA11P, PRSS12, CCDC121, SMLR1, CSPG5, C1GALT1P1, UBL5P4, FOXG1, HNRNPA1P16, UQCC6, PEX39, RP11-681L4.2, TMED6, SEPTIN14P12, KRT18P37, C22orf15, CTC-281F24.5, AC011043.2, AC011841.1, FAM86KP, DBIL5P,
OR6L2P, ARMCX5, CTD-2124B8.2, AGGF1P2, CABLES2, RTL10, FBXO22, RP11-410L14.1, RP11-111F5.5, CHRNB2, ZNF629, MEGF11, AC006077.4, CRYBA1, RP11-287D1.3, BTBD10P2, MRPS33, AC004980.7, AC093166.4, PTBP2, RP11-59H1.1, RP11-506H20.2, MCMDC2, HOXB5, DIS3,
RP11-763B22.3, RUFY2, HOXC4, SPSB2, SPRTN, FRMD7, CTB-60B18.10, SNX5, RP11-15P13.1, HOMEZ, GPR179, SERINC4, RP11-697E2.6, RPS6KL1, RPL31P40, LBHD1, IPO9, AC012314.19, TRIM52, PTRH2, HMBS, HOXB8, TM2D3, CNOT10, EEF1A1P39,
FOXD4L1, RP11-259G18.1, WBP1LP4, RP11-727F15.14, SPRYD4, CENPL, CTD-3105H18.16, RBM12B, RP11-797H7.1, SP9, WFIKKN1, THUMPD3, SCAND3, PDCD2, ZNF180, GDF11, TEX2, TICRR, GEN1, TMEM255A, CLN5, CAND2, CCDC181, CFAP210, ZNF398,
SCAND2P, RP11-551L14.7, RP11-71H17.1, RPP14, RABGGTB, SRSF3, GLT8D1, EPHA7, DUXAP9, HSPA8P3, LRRC7, H2AC19, SERBP1P5, ZNF286A, COA7, RNF151, RP11-296A16.1, ZNF8-ERVK3-1, STXBP5L, RP11-63K6.4, TRIM59, RP11-210K20.6, TLCD1, B3GNT4, PTCD3,
IHO1, AC011999.1, SLC2A3P4, GPR119, UMPS, SHLD3, WDR47, SOCS4, RAB26, NDUFAF4, FANCM, WDR82P2, H4C15, COX6CP18, AC005363.9, SLC10A1, LINC02693, RP11-57K17.1, MRM1, VCPKMT, C1orf52, SNAPC5, ZIC2, PAXIP1, RP11-27I1.4,
INTS6, AP3S2, MTCO3P29, CICP3, RP5-862P8.3, SLC25A14P1, PDSS1P2, ZNG1A, H2BC26, NME9, NFE2L3, ZC3H14, C18ORF21, RP11-453E17.4, POLQ, FAM169A, GPS2, CENPS-CORT, WDR5B, HAUS3, GNAI3, ARL10, ZNF324B, H4C5, ZNF101P2,
INTS2, ZNF446, ZNF627, POGK, XBP1P1, RP11-109L13.5, AC109344.1, MTND5P28, MCCD1, MANSC4, CACNG8, PSMC3IP, RP11-320L11.2, DTNA, HEY1, ZBTB6, AC083855.5, PIGW, MCM9, RBM12, PCBP2P1, RP11-342A23.1, FSD2, MIS12, EIF4ENIF1,
SETDB1, MEIOC, NUDCD2, SLC25A15P2, EMG1, EXOSC6, ZNF484, PSMA6P2, NUP210L, EIF5, RBAK, TADA1, ATP8A2P2, ZC2HC1B, FUBP1, MED28P7, HAUS6, CCNT1, NDUFAF5, EXOG, SMAD6, NAA25, AC016142.1, AC104981.1, AL133335.1

Transcription factor: ZNF79 (zinc finger protein 79)
